GOBP_MITOTIC_INTRA_S_DNA_DAMAGE_CHECKPOINT_SIGNALING
Homo sapiens, MSigDB 2026.2.Hs, GO biological process

mitotic intra-S DNA damage checkpoint signaling

Exact source: GO:0031573

Members (18):
RAD9B, HUS1, NEK11, HUS1B, DBF4, RAD9A, TIPIN, MDC1, RAD17, MRE11, EME2, EME1, TIMELESS, CDC7, CHEK2, MUS81, ATF2, FANCD2
